# brachydactyly type A2

Organism: Xenopus tropicalis
Source: Alliance of Genome Resources disease annotations
Evidence codes: IEA electronic annotation

A brachydactyly characterized by autosomal dominant inheritance of malformations of the middle phalanx of the index finger and anomalies of the second toe that has material basis in heterozygous mutation in the BMPR1B gene on chromosome 4q or in the GDF5 gene on chromosome 20q11 or heterozygous duplication in a regulatory element of BMP2 on chromosome 20p12.

Associated genes (4):
- cdk7 (cyclin-dependent kinase 7): implicated via orthology, IEA based on KIN28 (Sce)
- gdf5 (growth differentiation factor 5): implicated via orthology, IEA based on GDF5 (Hsa), Gdf5 (Mmu)
- bmp2 (bone morphogenetic protein 2): implicated via orthology, IEA based on BMP2 (Hsa)
- bmpr1b (bone morphogenetic protein receptor type 1B): implicated via orthology, IEA based on BMPR1B (Hsa)

Identifier: DOID:0110965
Synonyms: BDA2; brachymesophalangy 2; brachymesophalangy II; Mohr-Wriedt type brachydactyly
Parent terms: is a brachydactyly; is a autosomal dominant disease
